# MyD88-independent toll-like receptor signaling pathway

Organism: Gallus gallus
Source: Gene Ontology annotations
Aspect: biological process
Evidence codes: IEA electronic annotation

A toll-like receptor signaling pathway not relying on the MyD88 adaptor molecule. Toll-like receptors directly bind pattern motifs from a variety of microbial sources to initiate innate an immune response.

Genes annotated directly (1):
- TNIP3 (TNFAIP3 interacting protein 3): involved in, IEA

Further genes annotated to more specific terms (5):
RAB11FIP2, IRF7, PRKCE, TLR4, TICAM1

Identifier: GO:0002756
Synonyms: MyD88-independent TLR signaling pathway; MyD88-independent toll-like receptor signalling pathway
Parent terms: is a toll-like receptor signaling pathway
Child terms with annotated genes: TRIF-dependent toll-like receptor signaling pathway (3); TRAM-dependent toll-like receptor signaling pathway (2)
